Organism: Macaca mulatta
Source: Gene Ontology annotations
Aspect: biological process
Evidence codes: IEA electronic annotation

Genes annotated directly (1):
- NOL3 (nucleolar protein 3): involved in, IEA

GO term: negative regulation of muscle atrophy
Any process that stops, prevents, or reduces the frequency, rate, or extent of muscle atrophy.
Identifier: GO:0014736
Parent terms: is a regulation of muscle atrophy; is a negative regulation of muscle adaptation
Regulates: negatively regulates muscle atrophy
